Organism: Dictyostelium discoideum
Source: Gene Ontology annotations
Aspect: biological process
Evidence codes: IBA biological aspect of ancestor; IEA electronic annotation; ISS sequence or structural similarity

Genes annotated directly (5):
- cox3: involved in, IBA
- cxeA (cytochrome c oxidase subunit V): involved in, IEA; IBA
- cxgE (cytochrome c oxidase subunit VIIe): involved in, IEA
- cxgS (cytochrome oxidase subunit VIIs): involved in, IEA; IBA
- cytC (cytochrome c): acts upstream of or within, ISS | involved in, IBA

GO term: mitochondrial electron transport, cytochrome c to oxygen
The transfer of electrons from cytochrome c to oxygen that occurs during oxidative phosphorylation, mediated by the multisubunit enzyme known as complex IV.
Identifier: GO:0006123
Parent terms: is a aerobic electron transport chain; part of mitochondrial ATP synthesis coupled electron transport
